Organism: Homo sapiens
Source: Harmonizome dataset Pathway Commons Protein-Protein Interactions
Set type: interacting protein
Association: protein-protein associations from low-throughput or high-throughput protein-protein interaction data
Measurement: association by data aggregation

Genes (588):
AAK1, AAMP, ACACA, ACAT1, ACTA2, ACTB, ACTBL2, AGL, AGO1, AGO2, AHCY, AHSA1, AIFM1, ALB, ALDH3A2, ALYREF, AMPD1, ANK2, ANKFY1, ARG1, ATG16L1, ATG3, ATG4B, ATG7, ATP1A2,
ATP5F1A, ATP5F1B, ATP6V1G2, AZGP1, BAG4, BCAS2, BCKDHA, BCL2L2-PABPN1, BRIX1, C18orf32, C1QBP, C8orf33, CAD, CALR, CANX, CAPZB, CARM1, CBR3, CBS, CCT2, CCT3, CCT6A, CCT7, CD2BP2, CDC5L,
CDSN, CHD4, CHTOP, CKAP4, CKB, CLTC, CLTCL1, CNN3, COA6, COPRS, COXFA4, CPSF1, CPSF6, CSTA, CSTB, CTPS1, CTSA, CUL3, DAP3, DAZAP1, DDB1, DDX1, DDX17, DDX21, DDX23,
DDX24, DDX27, DDX3X, DDX5, DGAT2L7P, DHX15, DHX30, DHX36, DHX38, DHX57, DHX9, DKC1, DLST, DNAAF4, DNAJA1, DNAJC10, DOK1, DOK7, DPF2, DSG1, DSG4, DSP, DUT, DYNC1LI1, EBNA1BP2,
EEF1A1, EEF1A2, EEF1B2, EEF1G, EEF2, EFTUD2, EIF2AK2, EIF4A1, EIF5A, EIF6, ELAVL1, ENO1, ENO2, EPRS1, EWSR1, EXOSC1, EXOSC10, EXOSC2, EXOSC3, EXOSC4, EXOSC9, FASN, FAU, FBL, FLCN,
FLG2, FNIP1, FTO, FTSJ3, FUS, G3BP1, G3BP2, GABARAP, GABARAPL2, GAPDH, GAR1, GARS1, GFAP, GLA, GM2A, GMPPA, GNL3, GPC4, GPC6, GPI, GRSF1, GRWD1, GSTP1, GTF2I, GTF3C3,
GTPBP4, GUCY2F, GYG1, GYS1, GYS2, H1-0, H1-10, H1-2, H2AC4, H2AZ2, H2BC13, H2BC21, H4C6, HACD3, HADHA, HADHB, HAT1, HLA-B, HNRNPA0, HNRNPA1, HNRNPA2B1, HNRNPA3, HNRNPAB, HNRNPC, HNRNPD,
HNRNPDL, HNRNPF, HNRNPH1, HNRNPH2, HNRNPH3, HNRNPK, HNRNPL, HNRNPM, HNRNPR, HNRNPU, HNRNPUL1, HP1BP3, HPRT1, HSD17B10, HSD17B4, HSDL2, HSP90AA1, HSP90AA2P, HSP90AB1, HSP90B1, HSPA1B, HSPA1L, HSPA4, HSPA4L, HSPA5,
HSPA6, HSPA7, HSPA8, HSPA9, HSPB1, HSPD1, HSPE1, HSPH1, HYOU1, IARS1, IGF2BP1, IGF2BP2, IGF2BP3, ILF2, ILF3, IMPDH2, IPO5, IRGQ, JUP, KARS1, KBTBD6, KCNH2, KEAP1, KHSRP, KRT1,
KRT10, KRT13, KRT14, KRT16, KRT2, KRT24, KRT3, KRT31, KRT33B, KRT35, KRT5, KRT6A, KRT6B, KRT6C, KRT71, KRT75, KRT76, KRT77, KRT78, KRT80, KRT82, KRT85, KRT9, KYAT3, LANCL1,
LARP1, LGALS3BP, LGMN, LIN7A, LLGL1, LRRC15, LSM2, LUC7L2, LYAR, MAP1B, MARS1, MATR3, MCCC2, MCM3, MDH2, MIF, MOV10, MPP2, MRM3, MSH6, MTDH, MTHFD1, MTPN, MTREX, MYBBP1A,
NAA38, NAP1L1, NAP1L4, NBR1, NCBP1, NCOA7, NEDD4, NEK9, NFKB1, NIP7, NIPSNAP1, NIPSNAP2, NKRF, NOC3L, NOM1, NOP2, NPM1, NSMAF, NUCLEOLIN, NUDT1, NUDT16L1, NUDT21, NUP210, NUP88, NXF1,
P4HB, PA2G4, PABPC1, PABPC4, PABPN1, PACS1, PAICS, PAIP2, PCBD1, PCBP1, PCMT1, PDCD6, PDHB, PDIA3, PDIA6, PDXK, PEBP1, PFN1, PFN2, PHB1, PHB2, PHGDH, PKM, PKP1, PLOD1,
PLOD3, PLRG1, POFUT2, POLR1A, POLR2E, PPA1, PPIA, PPP1CC, PPP2CA, PPP2R1A, PPP2R2B, PPP3CB, PRDX1, PRDX2, PRDX3, PRDX4, PRDX6, PRH2, PRKAA1, PRKAG1, PRKCI, PRKCZ, PRKDC, PRMT1, PRP4K,
PRPF19, PRPF3, PRPF31, PRPF38B, PRPF4, PRPF6, PRPF8, PRPH, PSMB1, PSMC4, PSME3, PSPC1, PTBP1, PUF60, PURA, PWP1, PYGL, RAB11FIP5, RAB3GAP2, RAE1, RANBP2, RANBP6, RB1CC1, RBBP4, RBM14,
RBM28, RBM34, RBM39, RBM4B, RBMXL2, RCBTB1, RCN2, RFC1, RFC2, RFC4, RFC5, RNMT, RO60, RPF2, RPL10, RPL10A, RPL10L, RPL11, RPL12, RPL13, RPL13A, RPL14, RPL15, RPL18, RPL18A,
RPL19, RPL21, RPL22, RPL22L1, RPL23, RPL23A, RPL24, RPL26L1, RPL27, RPL28, RPL3, RPL30, RPL31, RPL34, RPL35A, RPL36, RPL37A, RPL4, RPL5, RPL6, RPL7, RPL7A, RPL7L1, RPL8, RPLP0,
RPLP1, RPLP2, RPS10, RPS11, RPS13, RPS14, RPS15A, RPS16, RPS17, RPS18, RPS19, RPS2, RPS20, RPS23, RPS24, RPS25, RPS26, RPS3, RPS4X, RPS5, RPS6, RPS7, RPS8, RPS9, RPTN,
RRP1, RRP8, RRS1, RSL1D1, RTCB, RTRAF, S100A9, SAP18, SART1, SDHA, SDHB, SEC23A, SEC23B, SEC24A, SEC24B, SEC24C, SERBP1, SERPINB3, SERPINH1, SF3B1, SF3B3, SF3B4, SFPQ, SLC25A3, SLC25A5,
SLC25A6, SLK, SMARCA4, SMARCB1, SMARCC1, SMARCC2, SMC1A, SNRNP200, SNRNP27, SNRNP40, SNRNP70, SNRPA, SNRPB, SNRPC, SNRPD1, SNRPD2, SNRPD3, SNRPE, SNRPF, SNRPG, SPTAN1, SPTBN1, SQSTM1, SRRM2, SRSF1,
SRSF10, SRSF11, SRSF2, SRSF3, SRSF4, SRSF5, SRSF7, SSB, SSBP1, SSR4, STBD1, STIP1, STRAP, STRBP, SUMO2, SYNCRIP, TAF15, TARDBP, TBC1D15, TBC1D2B, TCP1, TEFM, TEX10, TFG, TGM1,
TGM3, THOC6, TIA1, TIAL1, TIMM50, TMC1, TMEM160, TNRC6B, TOP1, TP53, TPI1, TRA2A, TRAP1, TRIM21, TRIM28, TRIM45, TRMT10C, TSLIG3A, TSR1, TTBK2, TUBA1C, TUBA4A, TUBB, TUBB1, TUBB2A,
TUBB4B, TUFM, TUT4, TXN, TXNL4A, U2AF1, U2AF2, U2SURP, UBA5, UBA52, UBC, UBE2R2, UNC80, USP39, VIM, VSIG8, WBP2, WDFY3, WDR5, WDR62, WDR77, WDR82, XRCC5, XRCC6, XRN2,
YAE1, YBX1, YBX3, YTHDC2, YTHDF2, YWHAE, YWHAQ, YWHAZ, ZC3H4, ZC3HAV1L, ZNF510, ZNF638, ZRANB2

Set: TSR2
TSR2, 20S rRNA accumulation, homolog (S. cerevisiae).  (NCBI Entrez Gene Database, 90121)
Link: http://www.ncbi.nlm.nih.gov/gene/90121
